Organism: Homo sapiens
Source: DSigDB
Evidence: approved drug, PubChem bioassay activity

Targets (3):
- NR3C1 (nuclear receptor subfamily 3 group C member 1)
- CFTR (CF transmembrane conductance regulator)
- NFE2L2 (NFE2 like bZIP transcription factor 2): Potency 0.0411 uM; Potency 0.0517 uM; Potency 0.0731 uM

Compound: Cortell
